Phenotype: Azoospermia
Organism: Homo sapiens
Source: Human Phenotype Ontology gene annotations
Absence of any measurable level of sperm,whereby spermatozoa cannot be observed even after centrifugation of the semen pellet.
Identifier: HP:0000027
Synonyms: Absent sperm in semen
Parent terms: is a Abnormal spermatogenesis
Child terms with annotated genes: Non-obstructive azoospermia (69); Obstructive azoospermia (39)

Genes with this phenotype in their diseases (144):
- HS6ST1 (heparan sulfate 6-O-sulfotransferase 1): Normosmic congenital hypogonadotropic hypogonadism (ORPHA:432, very frequent)
- NANOS1 (nanos C2HC-type zinc finger 1): Male infertility with azoospermia or oligozoospermia due to single gene mutation (ORPHA:399805, very frequent); spermatogenic failure 12 (OMIM:615413)
- GBA1 (glucosylceramidase beta 1): Gaucher disease-ophthalmoplegia-cardiovascular calcification syndrome (ORPHA:2072, very rare)
- MAP3K1 (mitogen-activated protein kinase kinase kinase 1): 46,XY partial gonadal dysgenesis (ORPHA:251510, very frequent)
- CFTR (CF transmembrane conductance regulator): autosomal recessive congenital bilateral absence of vas deferens (OMIM:277180); Male infertility with azoospermia or oligozoospermia due to single gene mutation (ORPHA:399805, very frequent)
- HNF1B (HNF1 homeobox B): Mayer-Rokitansky-Küster-Hauser syndrome type 2 (ORPHA:2578, very frequent)
- GATA4 (GATA binding protein 4): 46,XY partial gonadal dysgenesis (ORPHA:251510, very frequent)
- CEP19 (centrosomal protein 19): obesity due to CEP19 deficiency (OMIM:615703)
- NR5A1 (nuclear receptor subfamily 5 group A member 1): Male infertility with azoospermia or oligozoospermia due to single gene mutation (ORPHA:399805, very frequent); spermatogenic failure 8 (OMIM:613957); 46,XY partial gonadal dysgenesis (ORPHA:251510, very frequent)
- BPY2 (basic charge Y-linked 2): Y-linked spermatogenic failure 2 (OMIM:415000)
- GCNA (germ cell nuclear acidic peptidase): Male infertility with azoospermia or oligozoospermia due to single gene mutation (ORPHA:399805, very frequent); spermatogenic failure, X-linked, 4 (OMIM:301077, 5/7)
- WDR11 (WD repeat domain 11): Normosmic congenital hypogonadotropic hypogonadism (ORPHA:432, very frequent)
- FANCA (FA complementation group A): Fanconi anemia (ORPHA:84, occasional)
- GNRH1 (gonadotropin releasing hormone 1): Normosmic congenital hypogonadotropic hypogonadism (ORPHA:432, very frequent)
- KISS1 (KiSS-1 metastasis suppressor): Normosmic congenital hypogonadotropic hypogonadism (ORPHA:432, very frequent)
- RBBP7 (RB binding protein 7, chromatin remodeling factor): Male infertility with azoospermia or oligozoospermia due to single gene mutation (ORPHA:399805, very frequent)
- DNAH10 (dynein axonemal heavy chain 10): Male infertility with azoospermia or oligozoospermia due to single gene mutation (ORPHA:399805, very frequent)
- BRCA2 (BRCA2 DNA repair associated): Fanconi anemia (ORPHA:84, occasional)
- DNHD1 (dynein heavy chain domain 1): Male infertility with azoospermia or oligozoospermia due to single gene mutation (ORPHA:399805, very frequent)
- SLC29A3 (solute carrier family 29 member 3): H syndrome (OMIM:602782, 3/3); H syndrome (ORPHA:168569, occasional)
- MSH4 (mutS homolog 4): spermatogenic failure 2 (OMIM:108420)
- CDY1 (chromodomain Y-linked 1): Y-linked spermatogenic failure 2 (OMIM:415000)
- WNT4 (Wnt family member 4): Mayer-Rokitansky-Küster-Hauser syndrome type 2 (ORPHA:2578, very frequent)
- TAC3 (tachykinin precursor 3): Normosmic congenital hypogonadotropic hypogonadism (ORPHA:432, very frequent)
- SOHLH1 (spermatogenesis and oogenesis specific basic helix-loop-helix 1): Male infertility with azoospermia or oligozoospermia due to single gene mutation (ORPHA:399805, very frequent)
- MCM8 (minichromosome maintenance 8 homologous recombination repair factor): premature ovarian failure 10 (OMIM:612885)
- ERCC4 (ERCC excision repair 4, endonuclease catalytic subunit): Fanconi anemia (ORPHA:84, occasional)
- NSMF (NMDA receptor synaptonuclear signaling and neuronal migration factor): Normosmic congenital hypogonadotropic hypogonadism (ORPHA:432, very frequent)
- ZMYND15 (zinc finger MYND-type containing 15): spermatogenic failure 14 (OMIM:615842, 3/3); Male infertility with azoospermia or oligozoospermia due to single gene mutation (ORPHA:399805, very frequent)
- OCRL (OCRL inositol polyphosphate-5-phosphatase): Oculocerebrorenal syndrome of Lowe (ORPHA:534, occasional)
- RAD51C (RAD51 paralog C): Fanconi anemia (ORPHA:84, occasional)
- RNF212 (ring finger protein 212): Male infertility with azoospermia or oligozoospermia due to single gene mutation (ORPHA:399805, very frequent)
- HFE (homeostatic iron regulator): hemochromatosis type 1 (OMIM:235200)
- DAZ2: Y-linked spermatogenic failure 2 (OMIM:415000)
- BMP2 (bone morphogenetic protein 2): hemochromatosis type 1 (OMIM:235200)
- CDY2A (chromodomain Y-linked 2A): Y-linked spermatogenic failure 2 (OMIM:415000)
- PALB2 (partner and localizer of BRCA2): Fanconi anemia (ORPHA:84, occasional)
- CT55 (cancer/testis antigen 55): Male infertility with azoospermia or oligozoospermia due to single gene mutation (ORPHA:399805, very frequent)
- CFAP221 (cilia and flagella associated protein 221): primary ciliary dyskinesia 55 (OMIM:279000)
- BCL10 (BCL10 immune signaling adaptor): Testicular Germ Cell Tumor (OMIM:273300)
- VAMP7 (vesicle associated membrane protein 7): 46,XY partial gonadal dysgenesis (ORPHA:251510, very frequent)
- FANCC (FA complementation group C): Fanconi anemia (ORPHA:84, occasional)
- DDX3Y (DEAD-box helicase 3 Y-linked): Y-linked spermatogenic failure 2 (OMIM:415000)
- FANCL (FA complementation group L): Fanconi anemia (ORPHA:84, occasional)
- PNLDC1 (PARN like ribonuclease domain containing exonuclease 1): Male infertility with azoospermia or oligozoospermia due to single gene mutation (ORPHA:399805, very frequent)
- FANCM (FA complementation group M): Male infertility with azoospermia or oligozoospermia due to single gene mutation (ORPHA:399805, very frequent); Fanconi anemia (ORPHA:84, occasional)
- ZFPM2 (zinc finger protein, FOG family member 2): 46,XY partial gonadal dysgenesis (ORPHA:251510, very frequent)
- CCDC34 (coiled-coil domain containing 34): Male infertility with azoospermia or oligozoospermia due to single gene mutation (ORPHA:399805, very frequent)
- SHOC1 (shortage in chiasmata 1): Male infertility with azoospermia or oligozoospermia due to single gene mutation (ORPHA:399805, very frequent)
- XKRY (XK related, Y-linked (pseudogene)): Y-linked spermatogenic failure 2 (OMIM:415000)
- SPRY4 (sprouty RTK signaling antagonist 4): Normosmic congenital hypogonadotropic hypogonadism (ORPHA:432, very frequent)
- HSD3B2 (hydroxy-delta-5-steroid dehydrogenase, 3 beta- and steroid delta-isomerase 2): Congenital adrenal hyperplasia due to 3-beta-hydroxysteroid dehydrogenase deficiency (ORPHA:90791, occasional)
- KLHL10 (kelch like family member 10): Male infertility with azoospermia or oligozoospermia due to single gene mutation (ORPHA:399805, very frequent)
- SOX9 (SRY-box transcription factor 9): 46,XX sex reversal 2 (OMIM:278850, 3/3); 46,XY partial gonadal dysgenesis (ORPHA:251510, very frequent)
- FSHB (follicle stimulating hormone subunit beta): Isolated follicle stimulating hormone deficiency (ORPHA:52901, frequent); hypogonadotropic hypogonadism 24 without anosmia (OMIM:229070)
- BRCA1 (BRCA1 DNA repair associated): Fanconi anemia (ORPHA:84, occasional)
- HJV (hemojuvelin BMP co-receptor): hemochromatosis type 2A (OMIM:602390)
- WWOX (WW domain containing oxidoreductase): 46,XY partial gonadal dysgenesis (ORPHA:251510, very frequent)
- ANOS1 (anosmin 1): hypogonadotropic hypogonadism 1 with or without anosmia (OMIM:308700)
- BLM (BLM RecQ like helicase): Bloom syndrome (OMIM:210900); Bloom syndrome (ORPHA:125, occasional)
- PDHA2 (pyruvate dehydrogenase E1 subunit alpha 2): Male infertility with azoospermia or oligozoospermia due to single gene mutation (ORPHA:399805, very frequent); spermatogenic failure 70 (OMIM:619828, 2/3)
- TEX14 (testis expressed 14, intercellular bridge forming factor): spermatogenic failure 23 (OMIM:617707, 2/2); Male infertility with azoospermia or oligozoospermia due to single gene mutation (ORPHA:399805, very frequent)
- TDRD9 (tudor domain containing 9): spermatogenic failure 30 (OMIM:618110, 4/5); Male infertility with azoospermia or oligozoospermia due to single gene mutation (ORPHA:399805, very frequent)
- RAD51 (RAD51 recombinase): Fanconi anemia (ORPHA:84, occasional)
- KDM5D (lysine demethylase 5D): Y-linked spermatogenic failure 2 (OMIM:415000)
- RBMY1A1 (RNA binding motif protein Y-linked family 1 member A1): Y-linked spermatogenic failure 2 (OMIM:415000)
- FGFR3 (fibroblast growth factor receptor 3): Testicular Germ Cell Tumor (OMIM:273300)
- DAZ3: Y-linked spermatogenic failure 2 (OMIM:415000)
- CATSPER2 (cation channel sperm associated 2): Deafness-infertility syndrome (ORPHA:94064, very frequent)
- STAR (steroidogenic acute regulatory protein): Familial glucocorticoid deficiency (ORPHA:361, very rare)
- SPINK2 (serine peptidase inhibitor Kazal type 2): Male infertility with azoospermia or oligozoospermia due to single gene mutation (ORPHA:399805, very frequent)
- MOV10L1 (Mov10 like RNA helicase 1): Male infertility with azoospermia or oligozoospermia due to single gene mutation (ORPHA:399805, very frequent)
- RFWD3 (ring finger and WD repeat domain 3): Fanconi anemia (ORPHA:84, occasional)
- FANCI (FA complementation group I): Fanconi anemia (ORPHA:84, occasional)
- SYCP3 (synaptonemal complex protein 3): Male infertility with azoospermia or oligozoospermia due to single gene mutation (ORPHA:399805, very frequent); spermatogenic failure 4 (OMIM:270960, 2/2)
- PROKR2 (prokineticin receptor 2): Normosmic congenital hypogonadotropic hypogonadism (ORPHA:432, very frequent)
- M1AP (meiosis 1 associated protein): spermatogenic failure 48 (OMIM:619108, 10/10)
- DNAH9 (dynein axonemal heavy chain 9): ciliary dyskinesia, primary, 40 (OMIM:618300, 1/1)
- DCAF17 (DDB1 and CUL4 associated factor 17): Woodhouse-Sakati syndrome (OMIM:241080, 1/1)
- MRAP (melanocortin 2 receptor accessory protein): Familial glucocorticoid deficiency (ORPHA:361, very rare)
- STK11 (serine/threonine kinase 11): Testicular Germ Cell Tumor (OMIM:273300)
- SPAG17 (sperm associated antigen 17): Male infertility with azoospermia or oligozoospermia due to single gene mutation (ORPHA:399805, very frequent)
- GNRHR (gonadotropin releasing hormone receptor): Normosmic congenital hypogonadotropic hypogonadism (ORPHA:432, very frequent)
- AR (androgen receptor): partial androgen insensitivity syndrome (OMIM:312300); Partial androgen insensitivity syndrome (ORPHA:90797, occasional)
- TXNRD2 (thioredoxin reductase 2): Familial glucocorticoid deficiency (ORPHA:361, very rare)
- DHX37 (DEAH-box helicase 37): 46,XY partial gonadal dysgenesis (ORPHA:251510, very frequent)
- STAG3 (STAG3 cohesin complex component): Male infertility with azoospermia or oligozoospermia due to single gene mutation (ORPHA:399805, very frequent)
- PRY2 (PTPN13 like Y-linked 2): Y-linked spermatogenic failure 2 (OMIM:415000)
- SEMA3A (semaphorin 3A): hypogonadotropic hypogonadism 16 with or without anosmia (OMIM:614897)
- KISS1R (KISS1 receptor): Normosmic congenital hypogonadotropic hypogonadism (ORPHA:432, very frequent); hypogonadotropic hypogonadism 8 with or without anosmia (OMIM:614837)
- BRIP1 (BRCA1 interacting DNA helicase 1): Fanconi anemia (ORPHA:84, occasional)
- FANCD2 (FA complementation group D2): Fanconi anemia (ORPHA:84, occasional)
- FGF8 (fibroblast growth factor 8): Normosmic congenital hypogonadotropic hypogonadism (ORPHA:432, very frequent)
- DAZ1: Y-linked spermatogenic failure 2 (OMIM:415000)
- TERB1 (telomere repeat binding bouquet formation protein 1): Male infertility with azoospermia or oligozoospermia due to single gene mutation (ORPHA:399805, very frequent)
- KIT (KIT proto-oncogene, receptor tyrosine kinase): Testicular Germ Cell Tumor (OMIM:273300)
- MAD2L2 (mitotic arrest deficient 2 like 2): Fanconi anemia (ORPHA:84, occasional)
- WT1 (WT1 transcription factor): 46,XY partial gonadal dysgenesis (ORPHA:251510, very frequent)
- PRY (PTPN13 like Y-linked): Y-linked spermatogenic failure 2 (OMIM:415000)
- MC2R (melanocortin 2 receptor): Familial glucocorticoid deficiency (ORPHA:361, very rare)
- BRCC3 (BRCA1/BRCA2-containing complex subunit 3): Moyamoya angiopathy-short stature-facial dysmorphism-hypergonadotropic hypogonadism syndrome (ORPHA:280679, frequent)
- TACR3 (tachykinin receptor 3): Normosmic congenital hypogonadotropic hypogonadism (ORPHA:432, very frequent)
- NHLH2 (nescient helix-loop-helix 2): Normosmic congenital hypogonadotropic hypogonadism (ORPHA:432, very frequent)
- FANCF (FA complementation group F): Fanconi anemia (ORPHA:84, occasional)
- TEX15 (testis expressed 15, meiosis and synapsis associated): Male infertility with azoospermia or oligozoospermia due to single gene mutation (ORPHA:399805, very frequent)
- MEIOB (meiosis specific with OB-fold): Male infertility with azoospermia or oligozoospermia due to single gene mutation (ORPHA:399805, very frequent)
- LHB (luteinizing hormone subunit beta): hypogonadotropic hypogonadism 23 with or without anosmia (OMIM:228300, 3/3)
- CATIP (ciliogenesis associated TTC17 interacting protein): Male infertility with azoospermia or oligozoospermia due to single gene mutation (ORPHA:399805, very frequent)
- ANK1 (ankyrin 1): 8p11.2 deletion syndrome (ORPHA:251066, frequent)
- SLX4 (SLX4 structure-specific endonuclease subunit): Fanconi anemia (ORPHA:84, occasional)
- PROK2 (prokineticin 2): Normosmic congenital hypogonadotropic hypogonadism (ORPHA:432, very frequent)
- FGF17 (fibroblast growth factor 17): Normosmic congenital hypogonadotropic hypogonadism (ORPHA:432, very frequent)
- FANCB (FA complementation group B): Fanconi anemia (ORPHA:84, occasional)
- FGFR1 (fibroblast growth factor receptor 1): Normosmic congenital hypogonadotropic hypogonadism (ORPHA:432, very frequent)
- NNT (nicotinamide nucleotide transhydrogenase): Familial glucocorticoid deficiency (ORPHA:361, very rare)
- RPS4Y2 (ribosomal protein S4 Y-linked 2): Y-linked spermatogenic failure 2 (OMIM:415000)
- HSFY1 (heat shock transcription factor Y-linked 1): Y-linked spermatogenic failure 2 (OMIM:415000)
- TERB2 (telomere repeat binding bouquet formation protein 2): Male infertility with azoospermia or oligozoospermia due to single gene mutation (ORPHA:399805, very frequent)
- FANCG (FA complementation group G): Fanconi anemia (ORPHA:84, occasional)
- C14orf39 (chromosome 14 open reading frame 39): spermatogenic failure 52 (OMIM:619202, 2/2)
- XRCC2 (X-ray repair cross complementing 2): Male infertility with azoospermia or oligozoospermia due to single gene mutation (ORPHA:399805, very frequent); Fanconi anemia (ORPHA:84, occasional); spermatogenic failure 50 (OMIM:619145, 3/3)
- TAF4B (TATA-box binding protein associated factor 4b): spermatogenic failure 13 (OMIM:615841, 3/4); Male infertility with azoospermia or oligozoospermia due to single gene mutation (ORPHA:399805, very frequent)
- STEAP3 (STEAP3 metalloreductase): severe congenital hypochromic anemia with ringed sideroblasts (OMIM:615234, 2/2); Severe congenital hypochromic anemia with ringed sideroblasts (ORPHA:300298, frequent)
- DUSP6 (dual specificity phosphatase 6): Normosmic congenital hypogonadotropic hypogonadism (ORPHA:432, very frequent)
- UBE2T (ubiquitin conjugating enzyme E2 T): Fanconi anemia (ORPHA:84, occasional)
- FANCE (FA complementation group E): Fanconi anemia (ORPHA:84, occasional)
- SCP2 (sterol carrier protein 2): sterol carrier protein 2 deficiency (OMIM:613724, 1/1)
- CHD7 (chromodomain helicase DNA binding protein 7): Normosmic congenital hypogonadotropic hypogonadism (ORPHA:432, very frequent)
- ADGRG2 (adhesion G protein-coupled receptor G2): X-linked congenital bilateral absence of vas deferens (OMIM:300985)
- SRY (sex determining region Y): 46,XX sex reversal 1 (OMIM:400045); 45,X/46,XY mixed gonadal dysgenesis (ORPHA:1772, frequent); 46,XY partial gonadal dysgenesis (ORPHA:251510, very frequent)
- MSH5 (mutS homolog 5): Male infertility with azoospermia or oligozoospermia due to single gene mutation (ORPHA:399805, very frequent)
- FBXO43 (F-box protein 43): Male infertility with azoospermia or oligozoospermia due to single gene mutation (ORPHA:399805, very frequent)
- STRC (stereocilin): Deafness-infertility syndrome (ORPHA:94064, very frequent)
- CFAP57 (cilia and flagella associated protein 57): spermatogenic failure 95 (OMIM:620917, 1/5)
- ZSWIM7 (zinc finger SWIM-type containing 7): Male infertility with azoospermia or oligozoospermia due to single gene mutation (ORPHA:399805, very frequent)
- SYCE1 (synaptonemal complex central element protein 1): Male infertility with azoospermia or oligozoospermia due to single gene mutation (ORPHA:399805, very frequent)
- TEX11 (testis expressed 11): spermatogenic failure, X-linked, 2 (OMIM:309120, 7/7); Male infertility with azoospermia or oligozoospermia due to single gene mutation (ORPHA:399805, very frequent)
- USP9Y (ubiquitin specific peptidase 9 Y-linked): Y-linked spermatogenic failure 2 (OMIM:415000)
- RPL10L (ribosomal protein L10 like): Male infertility with azoospermia or oligozoospermia due to single gene mutation (ORPHA:399805, very frequent)
- NR0B1 (nuclear receptor subfamily 0 group B member 1): X-linked adrenal hypoplasia congenita (OMIM:300200); 46,XY partial gonadal dysgenesis (ORPHA:251510, very frequent)
- VCY (variable charge Y-linked): Y-linked spermatogenic failure 2 (OMIM:415000)
- FKBP6 (FKBP prolyl isomerase family member 6 (inactive)): spermatogenic failure 77 (OMIM:620103, 1/6)
- EMX2 (empty spiracles homeobox 2): Normosmic congenital hypogonadotropic hypogonadism (ORPHA:432, very frequent)
- FAAP100 (FA core complex associated protein 100): Fanconi anemia (ORPHA:84, occasional)

Further genes annotated to more specific terms (6):
KASH5, TSPY1, SPATA22, ATG4D, CLDN2, DAZ4
